# phospholamban complex

Organism: Rattus norvegicus
Source: Gene Ontology annotations
Aspect: cellular component
Evidence codes: IEA electronic annotation; ISO sequence orthology

A protein complex found as a homopentamer of the phospholamban (PLN) protein in the sarcoplasmic reticulum (SR) membrane of cardiomyocytes. Cardiac PLN is a main determinant of muscle contraction and relaxation, by regulating intracellular calcium levels.

Genes annotated directly (1):
- Pln (phospholamban): part of, IEA; ISO

Identifier: GO:1990629
Synonyms: cardiac phospholamban complex
Parent terms: is a membrane protein complex; is a endoplasmic reticulum protein-containing complex; part of sarcoplasmic reticulum membrane
